Transcription factor: CREB3 (cAMP responsive element binding protein 3)
Species: Homo sapiens
Database: ChEA3 tissue library, urinary
Content: genes co-expressed with the factor in samples of this tissue

Co-expressed genes (300):
RHOC, RTF2, MRPL17, MANBAL, SELENOS, PSMB7, MYL6, ZNF622, GET3, CCDC107, PPIB, BUD31, TRAPPC1, TMED1, GUK1, PLGRKT, OPTN, AP1S1, SNX17, EIF6, LAMTOR2, TMEM208, EMC7, STX4, TRIP6,
S100A13, TMEM219, ATP6V0D1, TM2D2, IL32, TRIM21, RABAC1, COMMD5, UROD, TWF2, TRAPPC2L, NSMCE1, URM1, SPHK1, CIAO2B, RRAGA, PLIN3, RNF181, COMMD7, NOP10, WDR25, EMP3, SDF2, RNF25, B4GALT7,
PTS, RMDN3, MYDGF, DAD1, ZNRD2, RIC8A, IFI27L2, BAD, HYAL3, RAB32, PHPT1, EBI3, TRPT1, FIS1, CD151, CLIC1, TMED9, SEC61B, NFKBIE, PRDX5, MYL12A, PDRG1, PTPMT1, NUDT18, COPE,
YKT6, ATOX1, TMEM14C, ATP6V0E1, CD63, SCAMP3, TAX1BP3, VOPP1, PLOD3, ARPC5L, CYB561D2, GFUS, COPS6, NUBP1, JOSD2, UQCR10, SH3BP5L, NIPSNAP3A, POMP, MRPL53, ARPC1B, GBA1, MUL1, PPIC, GTF3C6,
SHISA4, TSPAN17, YIF1A, AP2M1, PSME2, SLC35D2, BFSP1, BLVRB, SEC61G, PBDC1, ATP6V0B, EVA1A, CHMP5, BLVRA, C8orf58, SWI5, METTL27, MGAT4B, BRMS1, TSPAN4, RFXANK, CASTOR1, REXO2, SHARPIN, ORMDL2,
TFPT, TALDO1, CTNNBL1, TMEM92, MRPL15, ALG2, CAPG, LRRC23, FAM32A, GSTP1, FAH, SNX8, DNTTIP1, RAB5IF, PSMA7, VAMP8, VASP, TREX1, UBTD1, TNIP1, RRAS, LAMTOR1, CIB1, OCIAD2, ATOSB,
PPP1R7, ANXA5, IKBKG, NMRAL1, MTIF3, SHB, TMEM14A, C11orf98, RRAD, IGFBP6, UQCRC1, DDRGK1, MRPL47, SDF2L1, DPM2, SLC52A2, LSM10, WDR1, ZMAT2, PFN1, EDF1, DOLK, MRPL14, SDCBP, ADORA1,
ZDHHC12, COPZ2, LENG1, LGALS1, IL4I1, TXN, C12orf75, ROM1, SBDS, ELOVL1, BCO1, CHMP1A, TNIP2, AGPAT2, CMTM3, PQBP1, TMEM187, CAVIN3, P3H2, CTNNAL1, STYXL1, SLC10A3, SLC38A12, RP11-343C2.11, ASL,
CAPZB, CHID1, AIMP1, PSME1, RALB, SELENOM, DALRD3, MPG, TFB2M, PMF1-BGLAP, GSTO1, ZFPL1, SMIM29, FDX2, ARPC3, TMSB10, C11orf68, BCL7B, TRIM47, CSF2, FIBCD1, PSMB6, PMVK, ACP2, DRAP1,
SNAPC2, FPGS, ARPC4, DKK3, C1orf122, GLIPR2, EBNA1BP2, COX7A2, WASHC3, HTATIP2, EIPR1, ADPRS, CCND3, MAN1B1, DNPEP, NINJ1, FAM174C, OST4, ST6GALNAC4, TXNDC17, SLC39A7, EXT2, GMPPA, RAB2A, EPDR1,
C19orf53, TSSC4, TCEAL9, IMP4, POLR2L, CKLF, PGLS, SURF4, PSMC5, MYL12B, TMEM223, GRB2, TMEM70, FSTL3, NRBP1, CUTA, TMEM222, UQCC4, NANS, FDXR, CDC42EP2, POLE4, TEX264, KDELR3, RPL22L1,
CLTA, TSR3, ASPHD1, CSF1, TMEM147, SIL1, C11orf24, NECAP2, CD82, NCS1, SPAG7, C6orf58, KDELR2, SSR4, DYNLT1, DNLZ, LMAN2, PRADC1, NDUFS5, MAPK11, PKIG, ITGB5, VKORC1, RTL8C, MAPKAPK3
